Organism: Danio rerio
Source: Gene Ontology annotations
Aspect: biological process
Evidence codes: IEA electronic annotation

Genes annotated directly (2):
- comta (catechol-O-methyltransferase a): involved in, IEA
- comtb (catechol-O-methyltransferase b): involved in, IEA

Further genes annotated to more specific terms (3):
- th2 (tyrosine hydroxylase 2)
- tomt (transmembrane O-methyltransferase)
- tyr (tyrosinase)

GO term: catecholamine metabolic process
The chemical reactions and pathways involving any of a group of physiologically important biogenic amines that possess a catechol (3,4-dihydroxyphenyl) nucleus and are derivatives of 3,4-dihydroxyphenylethylamine.
Identifier: GO:0006584
Synonyms: catecholamine metabolism
Parent terms: is a biogenic amine metabolic process; is a catechol-containing compound metabolic process
Child terms with annotated genes: epinephrine metabolic process (1); norepinephrine metabolic process (1); dopamine metabolic process (5); catecholamine biosynthetic process (2); catecholamine catabolic process (3)
